Organism: Xenopus tropicalis
Source: Alliance of Genome Resources disease annotations
Evidence codes: IEA electronic annotation

Associated genes (1):
- nr2e3 (nuclear receptor subfamily 2 group E member 3): implicated via orthology, IEA based on NR2E3 (Hsa)

Disease: enhanced S-cone syndrome 1
A retinal disease that is characterized by increased sensitivity to blue light; perception of blue light is mediated by what is normally the least populous cone photoreceptor subtype, the S (short wavelength, blue) cones and suffer visual loss, with night blindness occurring from early in life, varying degrees of L (long, red)- and M (middle, green)-cone vision, and retinal degeneration that has material basis in homozygous or compound heterozygous mutation in the nuclear receptor gene NR2E3 on chromosome 15q23.
Identifier: DOID:0061231
Synonyms: ESCS1
Parent terms: is a enhanced S-cone syndrome
